# Pure gonadal dysgenesis

Organism: Homo sapiens
Source: Enrichr library DisGeNET
Set type: genes associated with a disease
Resource: https://www.disgenet.org

Genes (23):
BMP15, DHH, DMRT3, FGFR3, FSHR, GATA4, HSD17B4, KIT, MAP3K1, NR0B1, NR5A1, NUP107, PSMC3IP, RXYLT1, SOX9, SPIDR, SRY, STK11, TWNK, VAMP7, WT1, WWOX, ZFPM2
